Cell type: Vascular smooth muscle cell(VSMC), Vein
Species: Mus musculus
Database: CellMarker 2.0
Cell Ontology: CL:0000359
Papers: Single-cell transcriptomic analysis of somatosensory neurons uncovers temporal development of neuropathic pain. Cell research 2021 (PMID 33692491)
Tissue: Vein
Condition: normal

Marker genes (2):
- Acta2 (actin alpha 2, smooth muscle, aorta): experiment (PMID 33692491)
- Tpm2 (tropomyosin 2, beta): experiment (PMID 33692491)
